# abnormality of the 5th toe

Organism: Homo sapiens
Source: Harmonizome dataset HPO Gene-Disease Associations
Set type: phenotype
Association: gene-phenotype associations by mapping disease genes to disease phenotypes
Measurement: association by data aggregation

An anomaly of the little toe. (Human Phenotype Ontology, HP_0010322)

Genes (40):
TMEM216, EVC2, FNBP4, DHCR7, SHH, TCTN2, LMBR1, KCNJ2, IFT140, TMEM67, TTC21B, TMEM231, HOXD13, KIF7, CC2D2A, WDPCP, EVC, RPGRIP1, RPGRIP1L, WDR19, SC5D, DYNC2I2, SMOC1, GLI3, DYNC2I1,
IFT80, DYNC2H1, IFT172, CD96, NEK1, BMP4, CEP290, B9D1, LBR, ALG3, DDX59, B9D2, SALL1, MKS1, MKKS

Link: http://compbio.charite.de/hpoweb/showterm?id=HP:0010322
